TSC1-TSC2 complex
Drosophila melanogaster, Gene Ontology annotations

A protein complex consisting of at least tumerin and hamartin; its formation may regulate hamartin homomultimer formation. The complex acts as a GTPase activating protein (GAP) for the small GTPase (Rheb), and inhibits the TOR signaling pathway.

Identifier: GO:0033596
Synonyms: tuberin-hamartin complex; tuberous sclerosis complex
Parent terms: is a protein-containing complex; part of cytosol
Aspect: cellular component
Evidence codes: IBA biological aspect of ancestor; IDA direct assay; IEA electronic annotation; IPI physical interaction; NAS non-traceable author statement

Genes annotated directly (3):
- gig (gigas): part of, IDA PMID:11390358; NAS PMID:11390358; IPI with FB:FBgn0290397 PMID:12771962; IEA; 1 more
- Tsc1 (Tsc1): part of, IPI with gig PMID:11348592; IDA PMID:11390358; NAS PMID:11390358; IDA PMID:12172554; 2 more
- TBC1d7 (TBC1 domain family member 7): part of, NAS PMID:11390358; IBA
